Phenotype: positive regulation of BMP signaling pathway
Species: Danio rerio
Database: ZFIN single-gene phenotypes, by affected structure or process
Description: Any process that activates or increases the frequency, rate or extent of BMP signaling pathway activity.
Identifier: GO:0030513
Synonyms: positive regulation of BMP signalling pathway; positive regulation of bone morphogenetic protein signaling pathway; positive regulation of bone morphogenetic protein signalling pathway; up regulation of BMP signaling pathway; up-regulation of BMP signaling pathway; upregulation of BMP signaling pathway
Parent terms: is a regulation of BMP signaling pathway; is a positive regulation of transmembrane receptor protein serine/threonine kinase signaling pathway
Regulates: positively regulates BMP signaling pathway
Aspect: biological process

Genes whose perturbation gives this phenotype (1):
- smoc1 (SPARC related modular calcium binding 1): (disrupted) smoc1<ug104/ug104>; pt509Tg (AB) ZDB-PUB-200403-177
